dna integrity checkpoint
Homo sapiens, Harmonizome dataset GO Biological Process Annotations 2015

A cell cycle process that controls cell cycle progression in response to changes in DNA structure by monitoring the integrity of the DNA. The DNA integrity checkpoint begins with detection of DNA damage, defects in DNA structure or DNA replication, and progresses through signal transduction and ends with cell cycle effector processes. (Gene Ontology, GO_0031570)

Link: http://amigo.geneontology.org/amigo/term/GO:0031570
Set type: biological process

Genes (87):
PLK5, STRA8, CDK5RAP3, NEK6, INTS7, CDC45, H2AX, HINFP, BLM, NEK11, TOP2A, CDT1, DNA2, SYF2, RBBP8, BRIP1, BRCC3, USP28, RPA2, HMGA2, NBN, MRE11, FBXO31, BRSK1, GIGYF2,
PLK1, HUS1B, MBD4, TIPRL, FBXO6, CDK2, ZNF830, CDC14B, MDC1, CHEK1, RAD9A, UIMC1, RFWD3, HUS1, TOP2B, RAD9B, RAD17, CLSPN, CCND1, MAPKAPK2, ATF2, C10orf90, MAPK14, IER3, TP63,
XPC, CLOCK, FOXN3, RPA4, DTL, BRCA1, SETMAR, BABAM1, FOXO4, RAD1, PEA15, RHNO1, CEP63, MSH2, WAC, MAP3K20, CDK1, CCNG1, TAOK1, TP73, RPS27L, ATR, TAOK2, NAE1, BABAM2,
TAOK3, CCNA2, ATRIP, PTPN11, TIPIN, E2F1, TP53, CHEK2, ABRAXAS1, FZR1, CDC6, TICRR
